# RASSF9

Organism: Homo sapiens
Source: Harmonizome dataset Pathway Commons Protein-Protein Interactions
Set type: interacting protein
Association: protein-protein associations from low-throughput or high-throughput protein-protein interaction data
Measurement: association by data aggregation

Ras association (RalGDS/AF-6) domain family (N-terminal) member 9. The protein encoded by this gene localizes to perinuclear endosomes. This protein associates with peptidylglycine alpha-amidating monooxygenase, and may be involved with the trafficking of this enzyme through secretory or endosomal pathways. [provided by RefSeq, Jul 2008] (NCBI Entrez Gene Database, 9182)

Genes (42):
- SPRR2E (small proline rich protein 2E)
- RASSF8 (Ras association domain family member 8)
- KCMF1 (potassium channel modulatory factor 1)
- PPP1CC (protein phosphatase 1 catalytic subunit gamma)
- CSTA (cystatin A)
- SERPINB3 (serpin family B member 3)
- CPVL (carboxypeptidase vitellogenic like)
- CCDC85C (coiled-coil domain containing 85C)
- PPP1CB (protein phosphatase 1 catalytic subunit beta)
- HSPA4 (heat shock protein family A (Hsp70) member 4)
- RASSF7 (Ras association domain family member 7)
- DVL1 (dishevelled segment polarity protein 1)
- PCBP1 (poly(rC) binding protein 1)
- HSPH1 (heat shock protein family H (Hsp110) member 1)
- PARD3 (par-3 family cell polarity regulator)
- S100A7 (S100 calcium binding protein A7)
- TP53BP2 (tumor protein p53 binding protein 2)
- RBBP4 (RB binding protein 4, chromatin remodeling factor)
- AZGP1 (alpha-2-glycoprotein 1, zinc-binding)
- CCDC85B (coiled-coil domain containing 85B)
- ANXA1 (annexin A1)
- PPP1R13B (protein phosphatase 1 regulatory subunit 13B)
- PPP3CB (protein phosphatase 3 catalytic subunit beta)
- PRICKLE3 (prickle planar cell polarity protein 3)
- PPP1R10 (protein phosphatase 1 regulatory subunit 10)
- PPP1CA (protein phosphatase 1 catalytic subunit alpha)
- PAM (peptidylglycine alpha-amidating monooxygenase)
- VANGL1 (VANGL planar cell polarity protein 1)
- PPP1R2 (protein phosphatase 1 regulatory inhibitor subunit 2)
- DVL3 (dishevelled segment polarity protein 3)
- DVL2 (dishevelled segment polarity protein 2)
- UBC (ubiquitin C)
- G3BP1 (G3BP stress granule assembly factor 1)
- TCOF1 (treacle ribosome biogenesis factor 1)
- GGCT (gamma-glutamylcyclotransferase)
- A2ML1 (alpha-2-macroglobulin like 1)
- SAPCD2 (suppressor APC domain containing 2)
- PTOV1 (PTOV1 extended AT-hook containing adaptor protein)
- CSNK2B (casein kinase 2 beta)
- SERPINB4 (serpin family B member 4)
- DDB1 (damage specific DNA binding protein 1)
- CTSD (cathepsin D)

Link: http://www.ncbi.nlm.nih.gov/gene/9182
